sulfur compound transmembrane transporter activity
Escherichia coli K-12, Gene Ontology annotations

Enables the transfer of a sulfur compound from one side of a membrane to the other.

Identifier: GO:1901682
Synonyms: sulfur molecular entity transmembrane transporter activity
Parent terms: is a transmembrane transporter activity
Child terms with annotated genes: sulfur amino acid transmembrane transporter activity (12); S-methylmethionine transmembrane transporter activity (1); taurine transmembrane transporter activity (1); sulfate transmembrane transporter activity (5); thiosulfate transmembrane transporter activity (2); thiamine transmembrane transporter activity (2); sulfathiazole transmembrane transporter activity (2); glutathione transmembrane transporter activity (3); ABC-type alkanesulfonate transporter transporter activity (4)
Aspect: molecular function
Evidence codes: IMP mutant phenotype

Genes annotated directly (1):
- yihO (putative sulfoquinovose transporter): enables, IMP PMID:24463506

Further genes annotated to more specific terms (30):
- ssuA (aliphatic sulfonate ABC transporter periplasmic binding protein)
- mdtO (putative multidrug efflux pump subunit MdtO)
- mdtN (putative multidrug efflux pump membrane fusion protein)
- metI (L-methionine/D-methionine ABC transporter membrane subunit)
- yijE (cystine exporter)
- cysU (sulfate/thiosulfate ABC transporter inner membrane subunit CysU)
- gsiD (glutathione ABC transporter membrane subunit GsiD)
- tcyJ (cystine ABC transporter periplasmic binding protein)
- bcr (multidrug efflux pump Bcr)
- gsiA (glutathione ABC transporter ATP binding subunit GsiA)
- cysA (sulfate/thiosulfate ABC transporter ATP binding subunit)
- tcyL (cystine ABC transporter membrane subunit)
- thiP (thiamine ABC transporter membrane subunit)
- thiQ (thiamine ABC transporter ATP binding subunit)
- cysZ (sulfate:H(+) symporter)
- cydD (heme ABC transporter subunit CydD)
- tsuA (thiosulfate transporter)
- ssuB (aliphatic sulfonate ABC transporter ATP binding subunit)
- cyuP (L-cysteine importer)
- mmuP (S-methyl-L-methionine transporter)
- yjeH (L-methionine/branched chain amino acid exporter)
- gsiC (glutathione ABC transporter membrane subunit GsiC)
- dauA (aerobic C4-dicarboxylate transporter DauA)
- cydC (heme ABC transporter subunit CydC)
- tcyN (cystine ABC transporter ATP binding subunit)
- cysW (sulfate/thiosulfate ABC transporter inner membrane subunit CysW)
- metN (L-methionine/D-methionine ABC transporter ATP binding subunit)
- tcyP (cystine/sulfocysteine:cation symporter)
- ssuC (aliphatic sulfonate ABC transporter membrane subunit)
- tauB (taurine ABC transporter ATP binding subunit)
